Organism: Homo sapiens
Source: Enrichr library Rummagene signatures
Set type: gene sets mined from supplementary tables of open-access papers
Resource: https://rummagene.com/

Labelled up (280):
A2M, ABCA1, ABCA4, ABCA9, ABCG1, ABI3, ABLIM1, ACE, ADAM19, ADGRA2, ADGRF5, AFAP1L1, ALDH1A3, ANTXR1, APOL1, APOL2, APOL3, APOL4, ARHGAP32, ARHGEF15, ARHGEF6, ARL4C, ARRB1, ASXL3, BCL6B,
BCOR, BMERB1, BORCS5, CASK, CCDC125, CCM2L, CCNA1, CCND2, CD109, CD34, CD55, CDH13, CDH6, CDKN1C, CEACAM1, CEACAM5, CEACAM6, CEACAM7, CELSR1, CERKL, CHN1, CHN2, CHRNA1, CHST1, CHST2,
CLEC1A, CMBL, COL12A1, COL4A6, COLEC12, COLGALT1, CRACD, CREB3L1, CSF1, CTC1, CTSB, CTSK, CYBA, CYYR1, DACH1, DBNDD2, DCHS1, DCLRE1A, DELE1, DMTN, DNAJC1, DOCK11, DOP1B, DSEL, DTX4,
DUSP16, DUSP3, DUSP4, EDA2R, EDIL3, EFNA2, EFNB1, ELFN1, ELMO3, EPN3, ESPN, ESX1, ETS1, ETS2, F2RL1, F2RL3, FABP5, FABP5P3, FAM53B, FAM89A, FAT1, FGFR1, FHL1, FLT4, FLYWCH1,
FMNL3, GAS2L3, GGH, GLIS2, GPR37, GPRC5B, GREB1L, GRPEL2, GSTO1, HDAC2, HDAC5, HDAC9, HID1, HOMER3, HOXB8, HSPA12B, ICOSLG, IER5L, IFFO2, IFI27, IFI27L1, IFI27L2, IGFBP5, IGSF23, INS,
IQCK, IRF7, ITGA4, ITPKB, JCAD, JUNB, JUP, KHDRBS3, KITLG, KLF2, KLF4, LDAF1, LFNG, LGALS9, LGALS9B, LGALS9C, LONRF3, LRRC75B, LYPD6, MAMDC2, MAN1A1, MDK, MICAL1, MICAL3, MMP15,
MN1, MPP7, MTURN, MVB12B, MYOZ2, N4BP3, NALF1, NAV2, NDRG1, NDRG4, NDST1, NEDD4L, NES, NFKBIE, NID2, NLGN4X, NLGN4Y, NOSIP, NR2C1, NR2F6, NT5E, OGFRL1, OPTN, OSBPL10, PALD1,
PAN2, PBX1, PCDH1, PCDH12, PDE2A, PEX16, PGF, PHLDA1, PHLDB2, PI16, PITPNM1, PLA2G4C, PLAU, PLCB1, PLEKHF1, PLEKHM1, PLVAP, PREX1, PRKAB1, PSG1, PSG3, PSG4, PSG6, PSG7, PSG8,
PSG9, PTPRM, QPCT, RAB3B, RAI2, RARA, RASGRP3, RASSF2, RELB, RGCC, RGS7, RHOBTB3, RNF24, ROBO4, SAMHD1, SANBR, SAP30L, SEMA7A, SERINC5, SERPINE2, SFRP1, SHROOM2, SIM2, SIPA1, SLC12A2,
SLC16A9, SLC2A13, SLC37A1, SLC38A1, SLC39A6, SLC4A11, SLC6A15, SMPDL3A, SNAI2, SORT1, SOX18, SPATA20, SPECC1, SPTA1, SRGAP1, STK32B, STMN3, SULF1, SULF2, SYNE1, SYT9, TACC2, TCIM, TCP11L2, TFPI2,
TGFA, TGFBI, TMEM179B, TMEM200C, TMEM63B, TNFAIP2, TNFSF10, TRAF5, TRIM16, TRIM16L, TRIM47, TTC9, UACA, UBTD1, UNC5B, USP54, UTRN, VASH1, VAT1L, VCAN, VSIR, WARS1, WNK4, ZFHX4, ZKSCAN3,
ZKSCAN4, ZNF205, ZNF710, ZNF764, ZSWIM4

Gene list: PMC6861289-41598 2019 53490 MOESM11 ESM.xlsx-Up90 Vs6H Ins AND DOWN-Up C Vs Ins 90Min 275
Study: PMC6861289
